Organism: Drosophila melanogaster
Source: FlyEnrichr library GO Biological Process 2018
Set type: genes annotated to a Gene Ontology biological process

Genes (22):
ena, chic, shot, DAAM, par-6, Abi, aPKC, Mipp1, Lar, sif, Cdc42, kon, Cyfip, Arp3, CG15456, kug, Rac1, Arpc1, SCAR, HSPC300, hep, kra

Gene list: positive regulation of filopodium assembly (GO:0051491)
